Drugs and their targets in the Therapeutic Target Database (DSigDB)
Organism: Homo sapiens
Each line gives the genes, then the name.

inhibitor of PTGDR2 -> CHEMBL217591
inhibitor of PTGDR2 -> 2-(2,4-diphenyl-1,3-thiazol-5-yl)acetic acid
inhibitor of PTGDR2 -> CHEMBL398126
inhibitor of PTGDR2 -> 2-(4-chloro-2-cyclohexylphenoxy)acetic acid
inhibitor of PTGDR2 -> CHEMBL370606
inhibitor of PTGDR2 -> 2-Formylphenoxyacetic acid
inhibitor of PTGDR2 -> 2-(2-cyclohexylphenoxy)acetic acid
drug s of PTGDR2, PTGDR -> VIDUPIPRANT
inhibitor of PTGER1 -> UNII-U73BV4MML7
agonist of PTGER2; drug s of PTGER2 -> ILOPROST
antagonist of PTGER2; agonist of PTGER2; drug s of PTGER2 -> alprostadil
antagonist of PTGER2; drug s of PTGER2 -> Dinoprostone
drug s of PTGER2 -> Hemabate
agonist of PTGER2; drug s of PTGER2 -> Evatanepag
inhibitor of PTGER3, PTGER4, PTGER2 -> CHEMBL423815
inhibitor of PTGER3, PTGER4, PTGER2 -> CHEMBL1237315
inhibitor of PTGER3, PTGER4, PTGER2 -> CHEMBL376282
inhibitor of PTGER3, PTGER4, PTGER2 -> CHEMBL219590
inhibitor of PTGER3, PTGER4, PTGIR -> FR-181157
inhibitor of PTGER4 -> CHEMBL42027
agonist of PTGER4; drug s of PTGER4 -> Rivenprost
inhibitor of PTGES -> L-655,240
inhibitor of PTGFR -> CHEMBL491667
agonist of PTGFR; drug s of PTGFR -> Bimatoprost
drug s of PTGFR -> Tafluprost
agonist of PTGFR; drug s of PTGFR -> Travoprost
agonist of PTGFR; drug s of PTGFR -> latanoprost
inhibitor of PTGIR -> FR-193262
antagonist of PTGIR; drug s of PTGIR -> dinoprost tromethamine
antagonist of PTGIR; drug s of PTGIR -> misoprostol
agonist of PTGIR; drug s of PTGIR -> Treprostinil
drug s of PTGIR -> BERAPROST SODIUM
agonist of PTGIR; drug s of PTGIR -> Prostacycline
inhibitor of PTGIR -> CHEMBL268477
inhibitor of PTGS1 -> CHEMBL143339
inhibitor of PTGS1 -> (3-chloro-4-propoxyphenyl)acetic acid
inhibitor of PTGS1 -> TENIDAP
inhibitor of PTGS1 -> CHEMBL491089
inhibitor of PTGS1 -> CHEMBL228561
inhibitor of PTGS1 -> CHEMBL145412
